# PD227417

Organism: Homo sapiens
Source: Probes & Drugs

Targets (8):
- RAB9A (RAB9A, member RAS oncogene family): biochemical pActivity 5.55
- AGTR1 (angiotensin II receptor type 1): biochemical pActivity 5.17
- LMNA (lamin A/C): biochemical pActivity 4.5
- MAPT (microtubule associated protein tau): biochemical pActivity 5.1
- ALDH1A1 (aldehyde dehydrogenase 1 family member A1): biochemical pActivity 4.4
- FFP: biochemical pActivity 5.5
- NPC1 (NPC intracellular cholesterol transporter 1): biochemical pActivity 5.5
- RORC (RAR related orphan receptor C): biochemical pActivity 5.35
